microRNA set: TP53COR1
Species: Homo sapiens
Database: miEAA, miRTarBase mature

microRNAs (1):
- hsa-miR-17-5p
